Organism: Homo sapiens
Source: miEAA, NPInter mature

microRNAs (51):
hsa-miR-378c, hsa-miR-224-3p, hsa-miR-561-3p, hsa-miR-543, hsa-miR-7-1-3p, hsa-miR-3065-3p, hsa-miR-16-1-3p, hsa-miR-876-5p, hsa-miR-33a-3p, hsa-miR-128-3p, hsa-miR-548c-3p, hsa-miR-483-3p, hsa-miR-409-5p, hsa-miR-450a-5p, hsa-miR-146a-3p, hsa-miR-449c-3p, hsa-miR-331-3p, hsa-miR-588, hsa-miR-27b-3p, hsa-miR-513a-3p, hsa-miR-30d-3p, hsa-miR-634, hsa-miR-216a-3p, hsa-miR-1202, hsa-miR-421,
hsa-miR-198, hsa-miR-3681-3p, hsa-miR-7-2-3p, hsa-miR-4270, hsa-miR-30c-1-3p, hsa-miR-21-3p, hsa-miR-382-5p, hsa-miR-2116-3p, hsa-miR-1324, hsa-miR-892b, hsa-miR-22-3p, hsa-miR-4328, hsa-miR-519e-3p, hsa-miR-522-3p, hsa-miR-4500, hsa-miR-573, hsa-miR-409-3p, hsa-miR-221-3p, hsa-miR-126-3p, hsa-miR-4458, hsa-miR-30e-3p, hsa-miR-26b-3p, hsa-miR-4261, hsa-miR-1290, hsa-miR-30c-2-3p,
hsa-miR-30a-3p

microRNA set: RPS24
